decreased polyadenylated 5.8S rRNA level
Schizosaccharomyces pombe, PomBase single-locus phenotype annotations

A cell phenotype observed in the vegetative growth phase of the life cycle in which the amount of the mature polyadenylated 5.8S rRNA measured in a cell is lower than normal.

Identifier: FYPO:0004681
Synonyms: decreased mature polyadenylated 5.8S rRNA transcript level; decreased polyadenylated 5.8S rRNA level during vegetative growth; decreased polyadenylated 5.8S rRNA transcript level; reduced polyadenylated 5.8S rRNA level
Parent terms: is a decreased mature 5.8S rRNA level

Genes whose perturbation gives this phenotype (1):
- cid14 (TRAMP complex poly(A) polymerase subunit Cid14): cid14delta (deletion, gel electrophoresis) PMID:16478992
